Organism: Homo sapiens
Source: Harmonizome dataset Reactome Pathways 2024
Set type: pathway
Association: protein-pathway associations from curated pathways
Measurement: association by literature curation

Genes (36):
AKT1S1, CAMK2A, CAMK2B, CAMK2D, CAMK2G, COL4A6, CREBBP, CRYAB, CRYBA4, DEDD2, DNAJB1, DNAJB6, EP300, FKBP4, GML, HSBP1, HSF1, HSP90AA1, HSP90AB1, HSPA1A, HSPA1B, HSPA1L, HSPA2, HSPA6, HSPA8,
HSPB8, HSPH1, MLST8, MRPL18, MTOR, PTGES3, RLN1, RPTOR, SERPINH1, TNFRSF21, UBB

Gene set: HSF1-dependent transactivation
Link: https://reactome.org/PathwayBrowser/#/R-HSA-3371571
